Organism: Dictyostelium discoideum
Source: Gene Ontology annotations
Aspect: molecular function
Evidence codes: IMP mutant phenotype

Genes annotated directly (1):
- dicA (cytoplasmic dynein intermediate chain): enables, IMP PMID:10601339

GO term: dynactin binding
Binding to a dynactin complex; a large protein complex that activates dynein-based motor activity.
Identifier: GO:0034452
Parent terms: is a cytoskeletal protein binding
